Organism: Homo sapiens
Source: Harmonizome
Disease- or phenotype-causing gene mutations for heritable human diseases or phenotypes curated from biomedical publications

## charcot-marie-tooth disease, type 2b1
Charcot-Marie-Tooth disease, type 2B1 (CMT2B1, also referred to as CMT4C1) is an axonal CMT peripheral sensorimotor polyneuropathy. (Orphanet Rare Disease Ontology, Orphanet_98856)
Genes: LMNA

## peroxisome biogenesis disorder 8b
Genes: PEX16

## {multiple sclerosis, susceptibility to, 3}
Genes: MS3

## glaucoma 1, open angle, 1o
Genes: NTF4

## cardiomyopathy, dilated, 1p
Genes: PLN

## peroxisome biogenesis disorder 5b
Genes: PEX2

## acyl-coa dehydrogenase, medium chain, deficiency of
Genes: ACADM

## {asthma, susceptibility to, 1}
Genes: PTGDR

## cataract 22, autosomal recessive
Genes: CRYBB3

## glycogen storage disease 0, liver
Genes: GYS2

## {hepatitic c virus, susceptibility to}
Genes: PTPRC

## atrichia with papular lesions
Atrichia with papular lesions is a rare inherited form of alopecia characterized by irreversible hair loss during the neonatal period on all hear-bearing areas of the body, later associated with the development of papular lesions all over the body and preferentially on the face and extensor surfaces of the extremities. (Orphanet Rare Disease Ontology, Orphanet_86819)
Genes: HR

## ?premature ovarian failure 8
Genes: STAG3

## amelogenesis imperfecta, type ig (enamel-renal syndrome)
Genes: FAM20A

## craniometaphyseal dysplasia
An osteosclerosis that has_material_basis_in mutations in the ANKH gene which results_in progressive thickening located_in skull and abnormally shaped ends of long bones in the limbs. (Human Disease Ontology, DOID_0080033)
Genes: ANKH

## diphenylhydantoin toxicity
Genes: EPHX1

## nephropathy due to cfhr5 deficiency
Genes: CFHR5

## deafness, autosomal recessive 32
Genes: CDC14A

## bone marrow failure syndrome 1
Genes: SRP72

## pseudohyperkalemia, familial, 2, due to red cell leak
Genes: PSHK2

## deafness, autosomal recessive 38
Genes: DFNB38

## bile acid malabsorption, primary
Genes: SLC10A2

## factor v deficiency
OMIM mapping confirmed by DO. [SN]. (Human Disease Ontology, DOID_2216)
Genes: F5

## alzheimer disease 8
Genes: AD8

## ?diabetes mellitus, insulin-dependent, neonatal
Genes: PBCA

## ceroid lipofuscinosis, neuronal, 11
Genes: GRN

## trichomegaly
Genes: FGF5

## {epilepsy, juvenile absence, susceptibility to, 2}
Genes: CLCN2

## [lean body mass qtl 1]
Genes: LBMQTL1

## {wilms tumor susceptibility-5}
Genes: POU6F2


Collection: OMIM Gene-Disease Associations
